Gene set: HP_ANTICARDIOLIPIN_IGG_ANTIBODY_POSITIVITY
Species: Homo sapiens
Database: MSigDB 2026.2.Hs, Human Phenotype Ontology
Description: Anticardiolipin IgG antibody positivity. The presence of circulating IgG autoantibodies to cardiolipin. [PMID:30256771]
Exact source: HP:0020136

Members (5):
- PLD4 (phospholipase D family member 4)
- TRAF3 (TNF receptor associated factor 3)
- DEF6 (DEF6 guanine nucleotide exchange factor)
- CTSA (cathepsin A)
- PRKCD (protein kinase C delta)
